# phagocytosis, engulfment

Organism: Gallus gallus
Source: Gene Ontology annotations
Aspect: biological process
Evidence codes: IBA biological aspect of ancestor; IEA electronic annotation; ISS sequence or structural similarity

The internalization of bacteria, immune complexes and other particulate matter or of an apoptotic cell by phagocytosis, including the membrane and cytoskeletal processes required, which involves one of three mechanisms: zippering of pseudopods around a target via repeated receptor-ligand interactions, sinking of the target directly into plasma membrane of the phagocytosing cell, or induced uptake via an enhanced membrane ruffling of the phagocytosing cell similar to macropinocytosis.

Genes annotated directly (4):
- ARHGAP25 (Rho GTPase activating protein 25): involved in, IBA; IEA
- BIN2 (bridging integrator 2): involved in, IBA
- CDC42 (cell division cycle 42): involved in, ISS; IEA
- VAMP7 (vesicle associated membrane protein 7): involved in, IBA; ISS PMID:15133481

Genes annotated directly: involved in, IEA (7):
MYH9 GSN A0A8V0XYT9 RAC1 SH3BP1 ELMO1 ARHGAP12

Further genes annotated to more specific terms (7):
BECN1, MEGF10, THBS1, XKR4, XKR6, XKR7, XKR8

Identifier: GO:0006911
Parent terms: is a plasma membrane invagination; part of phagocytosis
Child terms with annotated genes: engulfment of apoptotic cell (9)
